Organism: Homo sapiens
Source: Enrichr library DisGeNET
Set type: genes associated with a disease
Resource: https://www.disgenet.org

Genes (23):
ACE, ADCY3, ADCY8, AGER, AGTR1, AKR1B1, ALB, ASS1, CASP3, CREM, EDN1, FASLG, HMOX1, HP, IGF1, MTHFR, NOS3, PON1, RELA, SERPINF1, THBS1, THBS2, TLR2

Gene set: Microangiopathy, Diabetic
